MP:0010948 abnormal double-strand DNA break repair
Mus musculus, Enrichr library MGI Mammalian Phenotype 2017

Set type: genes associated with a phenotype

Genes (32):
- Trip13 (thyroid hormone receptor interactor 13)
- Lmna (lamin A)
- Brip1 (BRCA1 interacting protein C-terminal helicase 1)
- Tdrkh (tudor and KH domain containing protein)
- Rif1 (replication timing regulatory factor 1)
- Tex15 (testis expressed gene 15 meiosis and synapsis associated)
- M1ap (meiosis 1 associated protein)
- Mad2l2 (MAD2 mitotic arrest deficient-like 2)
- Ube2b (ubiquitin-conjugating enzyme E2B)
- Sod2 (superoxide dismutase 2, mitochondrial)
- Syce1 (synaptonemal complex central element protein 1)
- Tet1 (tet methylcytosine dioxygenase 1)
- THUMPD3-AS1
- Cep63 (centrosomal protein 63)
- Brca2 (breast cancer 2, early onset)
- Fen1 (flap structure specific endonuclease 1)
- Rad21l (RAD21-like (S. pombe))
- Mybl1 (Myb proto-oncogene like 1)
- Xrcc5 (X-ray repair complementing 5)
- E2f1 (E2F transcription factor 1)
- Baz1b (bromodomain adjacent to zinc finger domain, 1B)
- Stip1 (stress-induced phosphoprotein 1)
- Brca1 (breast cancer 1, early onset)
- Meiob (meiosis specific with OB domains)
- Exo1 (exonuclease 1)
- Cpap (centrosome assembly and centriole elongation protein)
- Hormad1 (HORMA domain containing 1)
- Spo11 (SPO11 initiator of meiotic double stranded breaks)
- Mcm8 (minichromosome maintenance 8 homologous recombination repair factor)
- Ip6k2 (inositol hexaphosphate kinase 2)
- Ggn (gametogenetin)
- Mdc1 (mediator of DNA damage checkpoint 1)
